# SIM2 (SIM bHLH transcription factor 2)

Organism: Homo sapiens
Source: ChEA3 tissue library, circulatory
Content: genes co-expressed with the factor in samples of this tissue

Co-expressed genes (300):
SYTL5, RASL11B, CILP, CDKN2B, WNT11, MEOX1, FBXL22, PI16, NPAS4, CSDC2, NXPE2, CLEC18B, SH3PXD2A, ADAM12, MFAP3L, NKAIN4, TSPAN2, LANCL2, MC4R, KIAA1755, CTB-60B18.15, GXYLT2, RP11-104C4.4, ITGA11, DPYSL3,
GLIS1, CHST6, KIF26B, AZIN2, DCLK2, OR10AH1P, LL0XNC01-116E7.4, SERPINE4P, VANGL2, CNOT6LP1, CYS1, TSHZ3, RP11-325K19.6, THPO, FBLN5, RP11-259P6.3, GLIPR2, NKX2-2, IL11, UNC5B, FTH1P15, PMEPA1, RPE65, CILP2, OBP2A,
LEFTY2, USP35, OR7E7P, FBXL21P, FAM168A, OR52K3P, CHRD, DACT3, CDH20, ZNF619P1, OR4F1P, RCC2P5, RP11-432M8.19, AEBP1, RP11-629P16.1, RUNX2, GALNT10, PIP5K1P1, DACT1, C3orf80, CDK14, CNN1, ACOX3, GPR87, NUAK1,
RP11-707M1.7, OR5P2, MYLKP1, PLPP1, FAM106C, ZNF827, SRP68P3, SRF, OR4C4P, TMEM268, RP11-48O20.5, RPL23AP60, VWA1, ALG1L11P, EPHB3, USP32P1, ADCY7, KSR1, SSC5D, LL0XNC01-116E7.1, INHBE, RPSAP33, DNAJC22, PENK, PRKAB2,
LIPG, EFNB3, PRR5L, CLDN14, STSP1, TMEM87B, SNX30, GRM1, KCTD11, TGFBI, FUT4, GMFBP1, VDR, EPB41L1, TMEM215, RUSC2, CGB7, GLI2, BIRC7, CGB1, ARHGEF40, FGFRL1, RP11-173D3.3, RP11-145E5.5, SMURF1,
PIWIL4, ALDH1L2, SLC1A4, MMP16, MRTFA, RP11-219A15.1, ZNF597, C17orf107, MTHFD2P4, RAB9B, CLEC18C, DENND2B, VCAN, CCN4, PDGFC, CLTCL1, COL16A1, NXPH4, MAGEB3, ASNSP1, LIMS2, NTF4, RP11-157L3.3, SLC6A9, GPC6,
NDST1, TRPV5, EMILIN1, RNFT1P3, MTCO2P15, PPIAP32, RP11-503I22.2, AQP10, ZFHX4, ACTBL2, CHAC1, SEPTIN4, PCDHGA3, PALLD, XYLT1, CTD-2207O23.3, TEAD3, FAM90A28P, PKNOX2, SNAI1, OR5AK1P, MACIR, MSRB3, KLHDC8A, SGPL1,
NLRP1, ENPP7P7, LRP4, MTHFD2, SHOX2, ARHGAP42P2, CDH2, SLC30A10, PCDHB6, AMIGO2, ADAMTS10, TUFT1, PHLDB1, SEC24D, MAMDC2, ERVFRD-3, RP11-317N8.4, TPM1, UNC93B3, KRT8P23, PPM1H, RP4-576H24.4, FRS2, SLC46A2, LMCD1,
MTATP6P24, GLI1, INHBA, CYP4F32P, NOX3, DLG5, MAGED4, SLC35E1, RP11-421K23.1, GPHN, RP11-288C17.1, AP001425.14, BCL9L, KLF13, PSPH, SNX18P25, TNS3, PRKCA, KCTD21, UTP14C, ISL2, PAK3, PCDHGB5, CREB3L2, TECRP2,
RP11-667F9.1, CCT4P1, RAB30, TRAF5, GOPC, LRP12, APBB2, SMARCD3, RUNX1, RP11-588L15.1, RP11-775L16.1, TIMP2, TEAD1, GRIN2D, ADAMTS2, COL5A1, B4GALT1, ATXN1, PPP1R11P1, C3, BBOF1, RP1-138B7.6, CTH, HSD17B6, USP32P3,
SMAD7, RP11-597A11.3, SYNPO, DERL1, YIPF5, SLC46A3, EDA2R, RP11-438L7.3, SERPINA5, FHL3, SMG6, GFRA3, NPTN, FNDC5, STK38, CFAP44, GALNT2, GARS1, ROBO1, CACNG7, RSU1, TRIM61, RAB42P1, AC004987.9, ADM2,
COL1A1, MRAS, RIMS4, IL17RD, CCDC6, SEMA3C, MN1, CREB3L1, OR5B1P, TBC1D20, BPI, RP11-402P6.12, DLC1, RP11-745I13.1, GLIS3, OTOL1, APCDD1L, FERMT2, CALML3, COL6A3, RNF126P1, FGF11, MYO9B, PCK2, KCNG1
